Gene class: Tissue expression cluster 16: Liver & Kidney - Metabolism
Species: Homo sapiens
Database: Human Protein Atlas

Genes (129):
ABCD3, ACAA1, ACAA2, ACAD11, ACADSB, ACAT1, ACMSD, ACOT1, ACOT4, ACOT6, ACOX2, ACSM2A, ACSM2B, ACSM3, ACSS3, ADI1, AFMID, AIG1, ALDH1L1, ALDH2, ALDH4A1, ALDH8A1, AR, ASS1, BCKDHB,
BHMT, BHMT2, C5orf24, CAT, CBR4, CFI, CRHBP, CRYZ, CYB5A, CYP3A7-CYP3A51P, CYP4A11, CYP4V2, DAO, DEPDC7, DHTKD1, DIO1, DMGDH, DNMT3L, DPYS, ECHDC3, ECHS1, ECI2, EHHADH, EPHX2, ESD,
ETFBKMT, ETNK2, FAH, FBP1, FMO4, G6PC1, GGH, GLUD1, GLYAT, GLYATL1, GRHPR, GSTA2, HAO2, HGD, HMGCL, HNMT, HPD, KMO, KNG1, KYNU, LGSN, LYRM1, MAOB, MMAA, MMUT,
MPDZ, MTARC2, MTO1, NIPSNAP1, NIT2, NRG1, PAH, PANK1, PCK1, PECR, PEX13, PHYH, PIPOX, PKLR, PNPO, PRODH2, PSMA5, PTGR1, QPRT, RBBP9, RIDA, RIPPLY1, RSC1A1, SCP2, SEPHS2,
SEPSECS, SFXN1, SHMT1, SLC25A13, SLC27A2, SLC28A1, SLC6A12, SMIM19, SNX10, SORD, SRD5A1, ST20-MTHFS, STAU1, SUMO1, TCAIM, THNSL1, TIMM8A, TMBIM6, TMEM176A, TMEM176B, TMT1A, TRIM49D1, UGT1A6, UGT2A2, UGT2B7,
UGT3A1, UPB1, WDR36, XYLB
